Organism: Danio rerio
Source: Alliance of Genome Resources disease annotations
Evidence codes: IEA electronic annotation

Associated genes (1):
- itgb6 (integrin subunit beta 6): implicated via orthology, IEA based on ITGB6 (Hsa)

Disease: amelogenesis imperfecta type 1H
An amelogenesis imperfecta that has material basis in homozygous or compound heterozygous mutation in the integrin beta-6 gene (ITGB6) on chromosome 2q24.
Identifier: DOID:0110064
Synonyms: AI1H; amelogenesis imperfecta type IH; ITGB6-related condition
Parent terms: is a autosomal recessive disease; is a amelogenesis imperfecta
